# TG(22:2(13Z,16Z)/14:0/18:4(6Z,9Z,12Z,15Z))

Organism: Homo sapiens
Source: Harmonizome dataset HMDB Metabolites of Enzymes
Set type: metabolite
Association: protein-metabolite associations by manual literature curation
Measurement: association by literature curation

Genes (34):
LIPG, LIPE, APOA5, P4HB, CD36, LPL, CETP, MTTP, APOE, LIPF, PNPLA3, APOA4, MOGAT2, CEL, LIPA, CPT1A, LIPC, SLC27A1, PNLIPRP2, PNLIPRP1, APOC3, APOA1, PNPLA4, CPT1B, CES1,
CPT2, MGLL, PNLIP, MOGAT1, DGAT1, APOB, MOGAT3, DGAT2, PLB1

Link: http://www.hmdb.ca/metabolites/HMDB54345
